Organism: Mus musculus
Source: Mouse Genome Informatics, Mammalian Phenotype annotations of single-gene genotypes

Genes whose perturbation gives this phenotype (5):
- Dmrt2 (doublesex and mab-3 related transcription factor 2): Dmrt2<tm1Rjo>/Dmrt2<tm1Rjo> PMID:16387292
- Mdfi (MyoD family inhibitor): Mdfi<tm1Krt>/Mdfi<tm1Krt> PMID:9799236
- Myf6 (myogenic factor 6): Myf6<tm1Wb>/Myf6<tm1Wb> PMID:7588068
- Ppp5c (protein phosphatase 5, catalytic subunit): Ppp5c<tm1a(EUCOMM)Wtsi>/Ppp5c<tm1a(EUCOMM)Wtsi> PMID:24652767
- Ttc21b (tetratricopeptide repeat domain 21B): Ttc21b<aln>/Ttc21b<aln> PMID:11818962

Phenotype: truncated ribs
ribs that terminate abruptly as if having an end or point cut off
Identifier: MP:0004677
Parent terms: is a abnormal rib morphology
